Organism: Homo sapiens
Source: Gene Ontology annotations
Aspect: biological process
Evidence codes: IEA electronic annotation; ISS sequence or structural similarity

Genes annotated directly (1):
- SYK (spleen associated tyrosine kinase): involved in, ISS; IEA

Further genes annotated to more specific terms (5):
PLA2R1, NTSR1, MIF, AVPR1B, PLA2G10

GO term: regulation of arachidonate secretion
Any process that modulates the rate, frequency, or extent of arachidonic acid secretion, the controlled release of arachidonic acid from a cell or a tissue.
Identifier: GO:0090237
Synonyms: regulation of arachidonic acid secretion
Parent terms: is a regulation of icosanoid secretion
Regulates: regulates arachidonate secretion
Child terms with annotated genes: positive regulation of arachidonate secretion (5); negative regulation of arachidonate secretion (1)
